# long stride length

Organism: Mus musculus
Source: Mouse Genome Informatics, Mammalian Phenotype annotations of single-gene genotypes

increased average distance between steps

Genes whose perturbation gives this phenotype (13):
- Bicd2 (BICD cargo adaptor 2): Bicd2<tm1.1Hgrd>/Bicd2<tm1.1Hgrd> PMID:24614806
- Cend1 (cell cycle exit and neuronal differentiation 1): Cend1<tm1.1Rmat>/Cend1<tm1.1Rmat> PMID:20153830
- Akr1c14 (aldo-keto reductase family 1, member C14): Akr1c14<tm1.1Penn>/Akr1c14<tm1.1Penn> PMID:34400844
- Shank3 (SH3 and multiple ankyrin repeat domains 3): Shank3<tm2.1Bux>/Shank3<tm2.1Bux> PMID:30302388
- Kcna2 (potassium voltage-gated channel, shaker-related subfamily, member 2): Kcna2<Pgu>/Kcna2<+> PMID:20696761
- Mtmr2 (myotubularin related protein 2): Mtmr2<tm1.1Abol>/Mtmr2<tm1.1Abol> PMID:15557122
- Adnp (activity-dependent neuroprotective protein): Adnp<em1Goz>/Adnp<+> PMID:34865853
- Htt (huntingtin): Htt<tm5Detl>/Htt<+> PMID:28927719
- Spast (spastin): Spast<tm1.1Evre>/Spast<tm1.1Evre> PMID:27019090
- Dmrt3 (doublesex and mab-3 related transcription factor 3): Dmrt3<tm1Hgc>/Dmrt3<tm1Hgc> PMID:22932389
- Washc4 (WASH complex subunit 4): Washc4<em1Ssod>/Washc4<em1Ssod> PMID:33749590
- Apc2 (APC regulator of WNT signaling pathway 2): Apc2<tm1Mno>/Apc2<tm1Mno> PMID:22573669
- Snca (synuclein, alpha): Snca<tm1.1Koks>/Snca<+> PMID:18622040

Identifier: MP:0010540
Synonyms: increased stride length; large stride length
Parent terms: is a abnormal stride length
